GO term: DNA replication factor C complex
Species: Macaca mulatta
Database: Gene Ontology annotations
Description: A complex that loads the DNA polymerase processivity factor proliferating cell nuclear antigen (PCNA) onto DNA, thereby permitting processive DNA synthesis catalyzed by DNA polymerase. In eukaryotes the complex consists of five polypeptides.
Identifier: GO:0005663
Synonyms: activator 1 complex; RFC complex
Parent terms: is a protein-containing complex; part of replication fork
Aspect: cellular component
Evidence codes: IBA biological aspect of ancestor; IEA electronic annotation

Genes annotated directly (1):
- RFC1 (replication factor C subunit 1): part of, IEA

Genes annotated directly: part of, IBA; IEA (4):
- RFC2 (replication factor C subunit 2)
- RFC3 (replication factor C subunit 3)
- RFC4 (replication factor C subunit 4)
- RFC5 (replication factor C subunit 5)
